SEMA3C
Homo sapiens, miEAA, miRTarBase mature

microRNAs (3):
hsa-miR-374b-5p hsa-miR-98-5p hsa-miR-375-3p
